GO term: fumarate transport
Species: Candida albicans SC5314
Database: Gene Ontology annotations
Description: The directed movement of fumarate into, out of or within a cell, or between cells, by means of some agent such as a transporter or pore.
Identifier: GO:0015741
Parent terms: is a C4-dicarboxylate transport
Aspect: biological process
Evidence codes: IBA biological aspect of ancestor

Genes annotated directly (1):
- SFC1 (Sfc1p): involved in, IBA
